# TFAP2 (AP-2) family regulates transcription of other transcription factors

Organism: Homo sapiens
Source: miEAA, miRPathDB Reactome mature

microRNAs (9):
hsa-miR-548ap-3p, hsa-miR-885-3p, hsa-miR-548ay-3p, hsa-miR-548t-3p, hsa-miR-548aa, hsa-miR-548as-3p, hsa-miR-548at-3p, hsa-miR-214-3p, hsa-miR-6882-5p
